Organism: Homo sapiens
Source: Enrichr library ARCHS4 Kinases Coexp
Set type: genes whose expression correlates most with the named gene across public RNA-seq samples
Resource: http://amp.pharm.mssm.edu/archs4

Genes (299):
MIS18A, RPS14P4, MEST, HHLA1, JADE1, VRTN, AKIRIN1, TET1, SMC3, SLIRP, LDHB, ZIC3, USO1, PODXL, CTC-250P20.2, GPR176, HELLS, KIF20B, PHC1P1, STAG2, MGST1, MFAP2, PRDX1, LRRN1, USP44,
ALDH7A1, RP11-292B8.2, JARID2, TRIM71, H2AZ1, UGP2, PPAT, EIF1AX, SLC7A8, SALL2, SEPHS1, LSM12, QSER1, TUNAR, SOX2, DNMT3A, ZNF732, RBPMS, ZIC2, HLA-DPB2, PAWR, RP11-43P5.1, EEF1E1, IDH1, RAI14,
STK33P1, DESI2, SYT6, COX6A1, GLB1L3, BEND3, RCOR2, NSRP1P1, CGNL1, DGKK, GJC1, ADAMTS19, MRPL50, G3BP1, GLI2, ABHD12B, RP11-701H24.9, HMGB3, SMIM26, LRAT, PDGFA, PSMA2, ZSCAN10, ALG1, PSAT1,
LAPTM4B, SALL4, CLDN6, NUDT15, MSH6, PHGDH, PSMA3, PRPF40A, GRPR, RRP15, FOXH1, RTRAF, OR7E12P, CBS, SFRP1, CKS2, PIMREG, RAN, ADH5, FOXD3, RAD54B, COX7C, CEBPZ, SNRPF, DCUN1D3,
VASH2, POU5F1B, CRIPTO, SLC16A1, NPHP4, TGIF1, PSIP1, CKS1B, ZNF121, EXTL2, CTBP2, NFE2L3, DNMT3B, RCC2, G3BP2, LARP7, SFRP2, GJA1, TRPC1, ZFP42, ERCC6L, CRIP3, BUB1, ADGRL2, BCAT1,
PBDC1, RRAS2, SERBP1, FZD7, TENT5B, TDRP, ARID3B, NUCKS1, POU5F1, SKIL, WWC2, FAM124A, UGT3A2, ZNF281, SINHCAF, DHX33, POU2F1, HSPE1, TERF1, VSIG10, MFGE8, C11orf58, SEMA6A, RP11-793K1.1, PRKCI,
ARIH2, KCNG3, ACVR2B, GPR26, KLHDC7A, NDUFB4, ALG10, CHST4, ABRACL, NLGN4X, PAICS, TJP1, PSMB6, CACHD1, ARHGEF10, HESX1, NDUFS5, POLR3G, SLC7A3, CCNG1, PHC1, ZIC5, SSB, LARGE2, MYH10,
DSG2, XRCC5, RPL39L, NANOG, LSM3, GPX8, HTR7, MMACHC, FRAS1, PSMC1P9, CYB5R2, LARP1, AIF1L, TRIM24, UCMA, SLC2A4, CCNC, TRIML2, CYP2S1, L1TD1, RP11-640N20.6, MTA3, C13orf42, EPHX3, NPM1,
LRP6, SUPT16H, ERVMER34-1, SLC39A10, IARS1, IGF2BP1, TCF7L1, LIN28A, LOC102724560, RBPMS2, FAM133B, TARS1, ANOS1, CSE1L, PARD6A, RP11-486M3.3, F11R, ANKRD18CP, MAD2L1, FGFR1, NLN, APELA, NR6A1, SAE1, NKX1-2,
AASS, ESRP1, HSPD1, CLN8, LARS1, PTMA, SLC25A13, GINS1, MSH2, GULP1, GABRB3, ZC3H18, RASL11B, ADAMTS7, RP11-113I24.1, NOP10, SMARCC1, SKA3, ESF1, CNMD, PLEKHA3, DEPDC1B, LGR4, RPSAP57, SNRPD1,
WIPF3, LRRK1, TCF7L2, FKBP1B, BUB1B, GFPT2, EPHA1, CD24, GPC4, PRICKLE1, CECR2, HES3, SET, RP11-24B13.2, MT-CO2, PRDM14, IPO5, CDYL, CNIH4, MAD2L2, NASP, SMPDL3B, AK4, TMEM97, SNRPG,
SNRPN, PSMB5, CDC25A, ARMCX2, RP11-240B13.2, SUMO1, SSBP1, COL26A1, TEAD2, ZNF462, VCL, AP1M2, COG7, WDHD1, HSP90AB1, DDX18, HAUS1, FERMT2, CRIPTO3, CHEK1, KNOP1, SENP2, CAB39, IGF2BP3

Gene set: ROR1 human kinase ARCHS4 coexpression
